Organism: Homo sapiens
Source: Enrichr library Rummagene transcription factors
Set type: gene sets mined from supplementary tables of open-access papers
Resource: https://rummagene.com/

Genes (1427):
ITCH, CD300LB, SETMAR, RPH3AL, HNRNPLL, JOSD1, SMYD3, PRPF19, STX12, MXD1, WASF1, PIGF, AKR7A2, HOXA9, SPART, AKT3, WT1, WNK1, BAZ2B, SYF2, EID2B, RGSL1, ARPC2, ZNF804A, RBL1,
GATAD2A, PAG1, ANKMY2, MYH14, NEIL2, BOP1, IL31RA, SPEF2, MAP3K1, PYGM, MARK3, TAF2, RP1L1, PGD, GDAP2, FNIP1, MATR3, PDZD2, AP3D1, MYO16, RRAS, FOXJ3, MYO10, MFHAS1, PURB,
CCPG1, SENP5, KIFC1, RPS20, ORC2, RAD1, SSH2, CSK, GLYR1, FBXO33, UBE2V2, LILRA3, SUCLA2, UBR4, TRMT10C, KLF10, ETFB, KIAA0825, NXF1, FPR2, POMP, SH2D4A, CPT1A, HSPD1, ZNF718,
VWA8, PLEKHG2, RXRB, TSGA10, DOCK4, NRG1, ABCD2, SFT2D3, UHRF1, SMC6, PRKCB, FCGR2A, NPR2, RFX1, CCR1, PTDSS1, COPA, PIWIL2, NEXN, EBAG9, KAT6A, HNRNPA3, KBTBD7, DPYS, KHDC4,
SNTG1, FAH, PAM16, DTNBP1, ESD, INTS8, NKAIN3, TNFSF13B, RCAN1, REEP3, RAB27A, ASS1, ADAM9, ABHD10, TBC1D8, PINX1, PIP4P2, POU2F2, SPINT2, KLHL8, AP5B1, MCPH1, MPO, EML6, TNKS,
EPM2AIP1, KIR3DP1, ARMC1, ZC3H3, NLE1, EP400, SLC25A44, CCDC148, MTHFD2, ZNF880, TK2, ZNF296, FCGR2C, KPNA3, RANBP2, NSD1, DHDDS, ZMIZ1, NAIP, CNIH4, OGA, BLOC1S6, MEF2C, TM2D2, BRD4,
CDC37, ANKLE2, FOSB, ZC3H8, FGD3, SOS2, MPV17, RAD21, UPF1, ZNF117, TNFRSF10C, LRRC37B, TBC1D7, HNRNPD, TNPO1, ZNG1A, PHKB, KLHL26, KLF9, GSPT1, GDAP1, NUDCD1, UNC5D, UBALD2, TMED8,
TM9SF4, DNMT3L, TADA3, USPL1, SAP18, ARHGEF18, NT5C2, ETV6, TMF1, NLRP12, SUGP2, TARBP1, ANKRD46, ZNF706, ADAM28, DHX29, SIRT6, DHX9, TPT1P8, SYK, MORC3, ENTPD4, SLC1A4, PXK, RAB43,
DNASE2, GNAS, NEMP2, SLC38A1, MED20, CCDC102A, PRLR, CAGE1, AKNA, COX20, LYST, SLC20A2, ASH2L, NQO2, BRCA2, ADGRE1, MBNL2, AZIN1, FBXL13, CPAP, PMS2, LILRA5, JRK, MTMR9, CCDC152,
SPAG1, PPARG, MR1, TOP2B, ATP8B4, RPL11, PPP6R1, PPAT, DGCR8, CLN5, NUBP1, MYOM2, MSC, CELF2, RIDA, ZNF507, FSD2, SENP6, MRFAP1L1, SLC43A1, MICU2, CEP350, PLEKHA2, INSR, MBP,
H2AC8, NREP, RASSF2, MRPS31, ZNG1B, ZNF595, KIR2DS5, TXK, SLC25A19, SLC44A2, R3HCC1, PDCD2L, AKAP8L, NUMB, IFT80, DENND1A, MYO9B, CFAP418, SATB1, TOP1, WDR70, PNRC2, ZNF280D, BIN3, MYB,
CARS2, PPP1CC, HDLBP, RGCC, YBX1, XPO6, PRC1, CHMP5, TSPOAP1, ELF2, UBL3, S100A11, GIGYF2, HMBOX1, FAM220A, ROCK1, SP3, TMEM126A, GAB4, VPS45, NEK3, USP7, GNAQ, ARHGAP22, ACP4,
ISY1-RAB43, DCSTAMP, TNFSF12-TNFSF13, DCLK1, WDR43, ATG3, KHSRP, GRAMD2B, TMCO1, PRPF38B, TNFRSF10A, CSDE1, SEPHS2, SETD7, NDUFAF6, ZFAND1, GTF2IRD2, ING4, ZNF324, GML, TFB2M, PNKP, DNAI4, LNX2, SAFB2,
GOLIM4, PNO1, KIR3DL1, KIF13B, FYRD1, METTL17, GFI1, SUB1, STMN1, ENTPD1, IRAK3, IGF2R, PIAS1, ZSWIM4, PLCB4, GOLGA4, DYNLT2, ASPHD2, RNF7, PNKD, KIR2DL4, ICAM1, INTS9, TUT4, NADK2,
ZNF708, PLEC, ARPP19, AP4E1, ZNF490, FRYL, TUBB1, WWP1, GLS, PPP3CC, GHR, CNOT7, PRPF39, LONRF1, RHEB, BCL3, TIGD4, TEX30, ILRUN, PDE7A, RUMY2, RFTN1, KCTD15, TRIB3, DHFR,
KMT2A, PDIK1L, NLRP6, UQCRB, PTGES3, WDR27, TM9SF3, DNAJC7, ZDHHC20, INTS14, VXN, COG4, SH3GL1, MCUR1, NUDT15, SNX5, ARHGEF10, OCSTAMP, PCMTD1, UBE2W, SH3RF2, RRP12, CHAMP1, IL4I1, CBX5,
KANSL1, ANKHD1, PARP4, CCDC127, CLEC2D, NLRP2, ZNF780A, RPF1, CYP19A1, DIAPH3, CSMD1, PAF1, BUB1B, TRMT11, CTNNB1, SLC38A2, RRP8, STMP1, DENND2D, PHF21A, OTULINL, PPP6R3, USP48, EIF3M, KDM2B,
OXCT1, ZNG1E, UBE4A, ZC3H15, DNAAF11, PABPC1, TTC32, LILRB2, SERPINE3, SRGAP2, GTPBP2, FAM220BP, UBC, CDC27, TFDP3, CBLL2, PARP8, NUGGC, IL1RAP, NAV1, TBC1D2B, ARHGAP18, KIR3DL2, CAPRIN1, PSME3IP1,
NOD1, VPS13B, DDX23, LDLRAD4, PPP2CB, BICRA, MIA3, EIF4B, CEBPZ, MED10, CERS2, MAU2, COL4A2, SUGT1, ATP6V1G1, YWHAZ, FLT1, TMEM268, SLC13A3, UBXN2B, SLC44A1, ANO8, TMEM255B, FBXO5, PPP1R8,
SLC1A3, DUSP3, ECH1, CDC16, TCEA1, DLEU7, RPS29, PBRM1, ANGEL2, LYSMD2, ANGPT1, TIPE2, TSEN54, OXR1, TMEM68, LAP3, TRPC4, RSL24D1, TMBIM6, PSMG3, RREB1, CATSPERQ, PCBD2, GSR, BAALC,
KMT5A, ISY1, LCP2, MAP2K3, LHFPL6, TTC28, CPA6, CLASP2, IRF2BP2, SLC2A1, ADIPOR2, SETX, SINHCAF, NR6A1, CDCA7L, CSGALNACT1, KATNAL1, ELK4, YARS1, SLC36A4, KIR2DL5A, ZNF726, UNC93B1, DRC9, MAG,
DCP1B, GNA13, DPYSL2, LRTM3, ELOF1, PRKCE, CLNS1A, ZNF451, HEATR3, MTF1, AMPD3, GRAP2, RUBCN, DUT, SCARA5, MFSD1, IREB2, MEMO1, GPCPD1, RIMS2, ZNF574, TMTC4, PSIP1, GANC, ASAH1,
SLC48A1, ATF3, RAB2A, SNX14, UCHL5, CAB39L, INPP5D, TOP1MT, VAPA, XPC, MANBAL, GAB2, TEX10, SIRT5, DOCK9, LILRA6, MS4A15, POFUT3, GMFG, FABP5, PAIP1, DNMT1, DYRK1B, ALG5, CLEC4G,
CLN8, LDHA, REEP1, MTMR6, CPQ, UBP1, IGF2BP2, DNM2, SPATA13, SLC35F2, KBTBD2, CRTC3, SLC30A5, CCDC122, H2AC4, ANP32B, WDR87, AKR7L, CDKN2A, FARP1, HADHA, TANK, NOP16, IFNGR1, VMP1,
MRFAP1, CKB, CIC, RPS19, ERI1, ZBTB7A, ZFR, COG3, PLA2G4A, DCTN4, SMARCC2, USP22, PID1, CGAS, SYCE2, SLC38A10, AIF1, SPATA6L, LRCH1, TFDP1, NT5C3A, CAMKK2, ICA1, EFR3A, CDC42EP3,
SERTAD2, CCSAP, VPS35, PBLD, UGT3A1, ADAP1, IL12RB1, TRIM25, OLFM2, SPTBN4, EMC2, PIH1D2, ANXA1, ST7L, SLC16A1, PTPN14, ATG16L1, ST13P5, KIF21B, CHD1, CHMP3, HIVEP3, GPR19, LIG4, SELPLG,
MRPL15, SPIDR, CD9, LYN, NEK7, ASPH, PCCA, DIDO1, SERF2, PDS5B, PPIF, MAN1A1, ATE1, LY6H, FRG1, SLC39A10, IGSF23, FNDC3A, CLDN10, KCNQ1, PITX1, CCDC25, SIGLEC14, CAAP1, CEACAM3,
CDH18, TRAPPC6A, HSPA8, SNRNP70, PRR36, STAU2, PSMD1, RIMOC1, MCM9, TMEM209, PRICKLE1, F3, HMX3, ADGRE2, FRY, PSD3, MKLN1, PIK3R6, U2AF2, C3, AATF, RNF169, ACSF2, IFT54, MXI1,
DENND10P1, EPS15L1, REEP4, ERN1, CHD9, DDX50, ZXDC, ELL, AKR1A1, FAM227B, QTGAL, GTF3A, NDC1, MTUS2, GPATCH2L, MEGF8, SMARCAL1, KPTN, SEC31A, IKZF1, AP2S1, EIF2S2, PLAUR, TXNDC9, ADAMTSL4,
ANKRD27, EIF3F, FNTA, NRIP1, DUSP6, PGPEP1, PSMA3, VDAC3, PSMA1, STX11, HECTD1, ATP6V1H, SPI1, TAOK1, PNOC, OTULIN, TPM4, PLIN3, TRIM35, CD48, ZMYND11, PSMA6, TRIO, NOP58, DEPTOR,
SNPH, ADARB1, ATP6V1C1, ST8SIA5, ABCC4, CBLL1, ECSIT, RPS6KA5, VWA3B, ETNK1, MAX, ZFAT, ITPKC, G3BP2, CCM2L, SPG21, DCAF8, HIPK1, GGA1, MACROH2A1, TLR2, CHRNB1, FBXW7, DEDD2, CEP104,
IL18, RAB40C, DMTF1, DCC, EIF3E, ZNF219, ZNF622, MTDH, MED13L, KCNQ3, JMJD1C, INO80, CEBPA, STRAP, PKIB, SLC7A1, ZC3H10, XKR6, NAPB, TBC1D5, TIPE1, SFMBT2, FOXN3, LRRC37A3, SLCO5A1,
SLTM, NCBP2, GABRR2, SDC2, NCOA2, WDR77, HMGN1, ATRN, USP3, ARHGEF3, NDUFC1, B3GALNT2, PITPNC1, NUCKS1, RBKS, HEATR6, LILRA4, BIRC6, CLIC4, RHOBTB3, UBTF, PET117, NCAPH2, PPP1R13L, PAICS,
P2RX1, KATNAL2, FAM135B, TTC33, DAGLB, SACS, ABHD17B, CNTRL, OSM, PLEK, KCNN2, JAML, RPL21, HLA-DMB, CDK13, ODAD1, UBA52, CCDC117, CCT8, CCNA1, HPS5, YIF1B, KIR3DL3, MYL12A, PCM1,
TMEM131, RFX2, ATP1A1, TPT1, PEX2, SH3BP2, SRGN, TMED5, MPIG6B, PABPC3, REV3L, CTHRC1, DENND10, CAP1, WDR75, NUP54, XAB2, FABP5P3, CAB39, CRYL1, KIR2DL1, CERS6, CLK1, ACAT1, SHQ1,
KIF14, TMEM64, FOXP2, KIR2DL5B, SATB2, AKAP8, AMD1, CDC14A, XRRA1, TPTEP2-CSNK1E, LILRA1, PMAIP1, POLG, ST13P4, SGTA, FPR3, BCLAF1, ADD3, TSHZ3, MAP2K7, H3-3A, SMARCA4, NUP58, DAG1, SNTB1,
NLRP4, UHRF2, MYCBP2, PCID2, AHI1, RB1CC1, ACBD4, LANCL2, MORF4L1, NCALD, SYNGR4, HRH2, PEBP4, IPO5, FNDC3B, TRPS1, COA5, RUNX1, GOLGA7, BAX, NFKBID, UBR5, ERLIN1, SFTPC, FOXN2,
LRP12, NMD3, KIR2DP1, SIPA1L3, ZNF324B, FGF10, KIR2DS3, CD38, NFE2L3, SCAF11, PPP3CA, ZBTB43, ELAVL1, DOK2, ANKRD40, ST6GAL1, ZC3H4, NUFIP1, NPR3, MCMDC2, TRIM33, FRG2, SUGP1, HOMER1, RNF103-CHMP3,
NRF1, MYL12B, FYB1, PRKD2, SLC11A1, TUBA1B, SRSF4, PIK3C2A, ANKHD1-EIF4EBP3, IVNS1ABP, RBM26, AVEN, TMEM238, TRAPPC9, LDLR, EYA3, CUL4A, RUMY4, CEACAM18, PLVAP, TNFSF9, MRPL36, UGT3A2, MKNK2, CCDC149,
LILRA2, TSPAN3, DDX39B, OSBPL8, SDF2, MCOLN1, CDH23, TNFSF12, TGFBR1, ANKRD33B, CCDC60, TNFSF14, CCDC71L, COPS4, GIPC1, SNX16, POLR3A, SLC46A3, VCAM1, ARL11, IL7R, UIMC1, CIAO2A, NINJ2, NUMBL,
CRLF3, SLC25A23, LMO2, KCNJ12, PPP1R14C, AP2A1, CHSY1, RXFP2, TGDS, ICE1, S1PR4, NFATC1, KCNC3, SYT3, RMDN1, NR3C1, XPO4, ZNF90, TOR1AIP2, DHFR2, UNC5C, ZC3HAV1, GPATCH8, RSBN1, RUMY1,
NAXD, SLX9, DROSHA, KCNE1, CPSF6, PARN, CAPNS1, KCNIP1, RAD54B, DTX4, AKAP11, DOCK5, RPL7, BAHCC1, ARF1, ACTN4, BCL2, KLHL2, PDXDC2P, EMILIN2, KIR2DS4, ZBTB10, AHRR, FAM167A, KIAA0319L,
UFM1, CSNK1E, PIPOX, TRAPPC6B, OPTN, PRKDC, MRPS28, SAR1A, ANKRD28, AZIN2, IQGAP1, ZNG1C, RUNX2, VRK3, SIAH3, HFM1, SHANK1, PIGBOS1, CNN2, EIF4EBP1, MBOAT7, CHD7, ST3GAL3, DIAPH1, SAE1,
LZTS1, LETM1, CTDP1, AKR7A3, WDPCP, CCDC200, DYNC1LI2, SBNO2, SDCBP, TRA2B, URAD, PUM3, ZYX, GTF2IRD2B, FCGBP, KIR2DS1, DNAJC5B, GPC5, HEXA, SLC18A1, RNLS, GDI2, ROR2, SCLT1, ITGA4,
HNRNPAB, USP12, RBM14, MED12L, UBE2D3, CYTH4, DAAM1, USP47, AXL, ARL8B, BLVRB, TIMM23B, DENND3, MOB3B, CRADD, LRRC8D, KIR3DS1, HAUS8, DUSP22, B2M, THAP1, DRAM2, PARL, DAB2, TBC1D4,
MAPK6, DPF2, SCRIB, PROSER1, ZCCHC7, FXR2, CKS2, BPNT2, KCNJ18, CCDC61, KMT2C, RFXAP, ENPP2, FOS, H3-5, TIMM23, PLEKHF1, PDXDC1, STK38L, NFIX, CYP7B1, ACSL1, PAK2, RETREG1, ZFP36L2,
SMURF1, ARL8A, FBXO25, IFNAR2, FAM120B, USP6, SUPT16H, XRCC1, FBXO16, ATG10, MRPL33, NOTCH2, LEMD2, TUBGCP3, NSUN2, LRRC37A2, ERGIC2, TYK2, SHC4, PSMB7, PPM1B, N4BP2, KCTD3, VEZF1, DCUN1D2,
XRCC5, RB1, PGAP2, PBK, NUDT5, SLC12A7, GBP1, SLC25A15, CXCR4, PTGER4, ZBTB40, CD70, GSDMC, URI1, FRG2C, HOOK2, MTMR12, ARHGAP25, RAB21, ABHD12B, RANBP3, GTF2A1, IDO2, TFAM, SLC25A37,
USP24, COL22A1, GBP3, LMBRD2, FAM110B, TACC1, MAP1S, NFIL3, CHRAC1, MSRA, IL17RA, ZZZ3, ITM2B, DRC8, RASA3, PPP2R3A, VPS53, NAP1L1, LAMA3, CDK6, NUP37, DPM1, RNF114, EGR1, USP34,
MTRF1, RNF13, FLT3LG, CLYBL, ELMO2, BNIP2, ERG, NAA50, TARS1, ATPSCKMT, LPCAT1, ARID1A, KIR2DS2, SETD2, NCBP2L, NLRP7, TMEM242, PCDHGA1, GTF2E2, CCR3, CDC25C, CDCA7, EIF3H, KIR2DL3, DCXR,
YEATS2, DNAJC8, ARGLU1, ZNF728, BTBD1, ESPL1, MLLT1, FOXP1, ZMYM2, GNG7, CMC2, TNFRSF10D, PDLIM2, FANK1, AP3B1, DOCK10, CEACAM4, MIDEAS, ADGRE5, DENND4A, SORT1, DNAJC15, SAMD12, MEF2D, RUMY3,
CCDC80, TRAPPC10, SLC3A2, ARHGEF7, FRS3, SLC27A1, HIPK3, OXGR1, GBP2, AP3M1, GLUL, SHANK2, EIF4G2, USP4, DENND2B, CHP1, TPP2, LONP1, ZC3H12D, PHLPP1, PKM, ARHGDIB, ANKRD44, USP31, HNRNPUL1,
ZCCHC8, MOB1A, ARMC9, TSEN2, CUEDC1, QSER1, FASTKD3, SIRT2, NEK9, CCNI, COQ2, ZNG1F, STARD13, CPLANE1, LATS2, MIER2, CD72, VAV3, CEP85, USP32, ENO1, ADAM17, MYO1F, DAP, RAB37,
SMAP2, PHIP, KIR2DL2, ZEB2, RBM14-RBM4, LMNB1, ANKH, PDE3A, SWSAP1, TRPM4, TDRD3, AFF3, SBF2, CTU1, PDE12, OARD1, ESYT2, CHERP, CHRNB3, STARD3NL, LILRB1, DAZAP2, SOD1, WRNIP1, CYSTM1,
RAB29, EMB, HSPH1, PPP2R2A, LRRC37A, KRT8, ZNF732, RAP2A, ST14, AGAP2, LSM14A, THUMPD3, PRUNE2, DDX21, TMX1, CCNL1, ATP8A2, P2RX7, ZNF716, AP3M2, RIOK3, HMGCS1, CACNA1A, BRME1, ST13,
NF1, SIGLEC5, CGGBP1, HSPA9, RNF38, CEBPG, VPS36, CD164, NSD3, FCGR2B, ZC3H13, LILRB5, MYBL1, PSPC1, RELB, TNFRSF10B, CRLS1, SRSF7, TOX, POLDIP3, PRAG1, PLK3, MARS2, FER1L6, DLG2,
TXNDC11, GP6, CSMD3, ITPRID2, PRP4K, PCF11, ZSWIM9, SH3RF3, NECTIN2, SFPQ, TMEM116, CTDSP2, STK3, FARSB, FFAR2, TAOK3, CBL, LTBP4, ZNF800, EXOSC5, FRG2B, RPL5, NBN, COPS5, LRIF1,
SIN3B, ZBTB2

Set: PMC5474565-onc2016488x2.xlsx-Table S4 MLL Target Genes-MV4-11 MLL-AF4 Target Genes KMT2A
Study: PMC5474565
